# Scanning Speech

Organism: Homo sapiens
Source: Harmonizome dataset DisGeNET Gene-Phenotype Associations
Set type: phenotype
Association: gene-phenotype associations curated from genetic association studies
Measurement: genetic association by data aggregation from genome-wide association and other genetic association studies

Genes (13):
TPP1, PLP1, PAX6, PNPLA6, ATXN10, CCDC88C, CP, TMEM240, ITPR1, SACS, ATXN1, COQ2, DAB1

Link: https://www.disgenet.org/browser/0/1/0/C0278184
